# glucocorticoid-induced osteoporosis

Organism: Xenopus tropicalis
Source: Alliance of Genome Resources disease annotations
Evidence codes: IEA electronic annotation

An osteoporosis caused by chronic glucocorticoid use. Glucocorticoids impair the replication, differentiation and function of osteoblasts and induce the apoptosis of mature osteoblasts and osteocytes; the also favor osteoclastogenesis leading to an increase in bone resorption.

Associated genes (1):
- runx2 (RUNX family transcription factor 2): marker via orthology, IEA based on Runx2 (Rno)

Identifier: DOID:0060343
Parent terms: is a osteoporosis
